Organism: Homo sapiens
Source: miEAA, NPInter mature

microRNAs (42):
- hsa-miR-495-3p
- hsa-miR-103a-2-5p
- hsa-miR-371a-3p
- hsa-miR-497-3p
- hsa-miR-520g-3p
- hsa-miR-524-3p
- hsa-miR-548x-3p
- hsa-miR-548d-3p
- hsa-miR-7-1-3p
- hsa-miR-615-3p
- hsa-miR-6838-5p
- hsa-miR-3153
- hsa-miR-15b-3p
- hsa-miR-106b-3p
- hsa-miR-559
- hsa-miR-17-3p
- hsa-miR-331-3p
- hsa-miR-520h
- hsa-miR-7-2-3p
- hsa-miR-93-3p
- hsa-miR-655-3p
- hsa-miR-4324
- hsa-miR-125a-3p
- hsa-miR-20b-3p
- hsa-miR-424-3p
- hsa-miR-4319
- hsa-miR-16-1-3p
- hsa-miR-4310
- hsa-miR-369-3p
- hsa-miR-195-3p
- hsa-miR-324-3p
- hsa-miR-106a-3p
- hsa-miR-34a-3p
- hsa-miR-203a-3p
- hsa-miR-34b-3p
- hsa-miR-125b-1-3p
- hsa-miR-520d-3p
- hsa-miR-107
- hsa-miR-20a-3p
- hsa-miR-526b-3p
- hsa-miR-15a-3p
- hsa-miR-519d-3p

microRNA set: FURIN
